Organism: Pseudomonas aeruginosa PAO1
Source: Gene Ontology annotations
Aspect: molecular function
Evidence codes: EXP inferred from experiment; IBA biological aspect of ancestor; IEA electronic annotation

Genes annotated directly (1):
- waaP: enables, EXP PMID:11741974; IEA

Genes annotated directly: enables, IBA (4):
pslE, PA0065, PA0938, wzz

GO term: protein tyrosine kinase activity
Catalysis of the reaction: ATP + a protein tyrosine = ADP + protein tyrosine phosphate.
Identifier: GO:0004713
Synonyms: protein-tyrosine kinase activity
Parent terms: is a protein kinase activity
Child terms with annotated genes: non-membrane spanning protein tyrosine kinase activity (1)
